# fronto-orbital plate

Organism: Drosophila melanogaster
Source: FlyBase phenotype annotations (phenotypic class, or the anatomical structure affected)

Integument of the anterior adult head which is located in between the postfrons and the eye.

Genes whose perturbation gives this phenotype (3):
- dsh (dishevelled): dsh<6> PMID:8674424
- hh (hedgehog): hh<αTub84B.PB> PMID:8674424
- ptc (patched): ptc<S2> (somatic clone) PMID:14704176

Identifier: FBbt:00004485
Parent terms: is a sclerite; part of adult head capsule
